Organism: Rattus norvegicus
Source: Rat Genome Database disease ontology annotations
Evidence codes: IEP expression pattern; ISO sequence orthology

Genes annotated directly (56):
- Sod2 (superoxide dismutase 2): ISO from CTD PMID:19293248
- Itln1 (intelectin 1): ISO from CTD PMID:23555749
- Ckb (creatine kinase B): ISO PMID:12039490
- Myh6 (myosin heavy chain 6): ISO from CTD PMID:31078745
- Sirt1 (sirtuin 1): ISO from CTD PMID:37030624
- Mff (mitochondrial fission factor): ISO from CTD PMID:23867156
- Adrb2 (adrenoceptor beta 2): ISO from CTD PMID:25193472
- Plat (plasminogen activator, tissue type): ISO from CTD PMID:8763515
- Atp1a3 (ATPase Na+/K+ transporting subunit alpha 3): ISO from CTD PMID:18418421
- Mir125b2 (microRNA 125b-2): ISO from CTD PMID:29122578
- Adora1 (adenosine A1 receptor): IEP PMID:17211253
- Pnpla2 (patatin like domain 2, triacylglycerol lipase): ISO from CTD PMID:35218467
- Cast (calpastatin): ISO from CTD PMID:34365571
- Tnnt2 (troponin T2, cardiac type): ISO from CTD PMID:14618274
- Ckm (creatine kinase, M-type): ISO PMID:12039490
- Ins2 (insulin 2): ISO from CTD PMID:11872684
- Mettl14 (methyltransferase 14, N6-adenosine-methyltransferase non-catalytic subunit): ISO from CTD PMID:34648132
- Apoe (apolipoprotein E): ISO PMID:15077085
- Igf2r (insulin-like growth factor 2 receptor): ISO from CTD PMID:36462176
- Cs (citrate synthase): treatment, IEP PMID:31403269
- Plpp3 (phospholipid phosphatase 3): ISO from CTD PMID:28982073
- Mir141 (microRNA 141): ISO from CTD PMID:34289745
- Cst3 (cystatin C): ISO PMID:19741512
- Fndc5 (fibronectin type III domain containing 5): ISO from CTD PMID:30703374
- Il6 (interleukin 6): ISO from CTD PMID:16286589
- Prkaa2 (protein kinase AMP-activated catalytic subunit alpha 2): ISO from CTD PMID:29753072
- Rac1 (Rac family small GTPase 1): ISO from CTD PMID:28710503
- Cxcl12 (C-X-C motif chemokine ligand 12): ISO from CTD PMID:34310909
- Idh2 (isocitrate dehydrogenase (NADP(+)) 2): ISO from CTD PMID:27469509
- Mir761 (microRNA 761): ISO from CTD PMID:23867156
- Sirt6 (sirtuin 6): ISO from CTD PMID:34713381
- F2 (coagulation factor II, thrombin): severity, ISO PMID:16122628
- Nfe2l2 (NFE2 like bZIP transcription factor 2): ISO from CTD PMID:29353218
- Dkk3 (dickkopf WNT signaling pathway inhibitor 3): ISO from CTD PMID:40262053
- Ins1 (insulin 1): ISO from CTD PMID:29682576
- Dsp (desmoplakin): ISO from ClinVar PMID:20400443
- Slc9a3 (solute carrier family 9 member A3): IEP PMID:22031782
- Fas (Fas cell surface death receptor): ISO from CTD PMID:11809923
- Nr3c2 (nuclear receptor subfamily 3, group C, member 2): ISO from CTD PMID:21321305
- Nnmt (nicotinamide N-methyltransferase): disease progression, ISO PMID:29872082
- Csf3 (colony stimulating factor 3): ISO from CTD PMID:12926135
- Esrra (estrogen related receptor, alpha): ISO PMID:21825219
- Adcy5 (adenylate cyclase 5): ISO from CTD PMID:25193472
- Ctnnb1 (catenin beta 1): ISO from CTD PMID:29394407
- Pik3ca (phosphatidylinositol-4,5-bisphosphate 3-kinase, catalytic subunit alpha): ISO from CTD PMID:31025080
- Tlr4 (toll-like receptor 4): ISO from CTD PMID:27442881
- Atp2a2 (ATPase sarcoplasmic/endoplasmic reticulum Ca2+ transporting 2): ISO from CTD PMID:21217071
- Vdac1 (voltage-dependent anion channel 1): ISO from CTD PMID:25488258
- Pln (phospholamban): ISO from CTD PMID:14991071
- Atm (ATM serine/threonine kinase): ISO from CTD PMID:24358288
- Nppb (natriuretic peptide B): IEP PMID:22071162; ISO from CTD PMID:16689991
- Lepr (leptin receptor): ISO from CTD PMID:35235096
- Ampd1 (adenosine monophosphate deaminase 1): susceptibility, ISO PMID:15309698
- Akt1 (AKT serine/threonine kinase 1): ISO from CTD PMID:39477182
- Agt (angiotensinogen): ISO from CTD PMID:24688123
- Ephx2 (epoxide hydrolase 2): ISO from CTD PMID:19834332

Further genes annotated to more specific terms (1):
Ppargc1a

Disease: left ventricular failure
A congestive heart failure that is characterized by dysfunction of the left ventricle, resulting insufficient delivery of blood to vital organs.
Identifier: DOID:0051064
Synonyms: left heart failure; left ventricular dysfunction; left ventricular dysfunctions
Parent terms: is a Ventricular Dysfunction
Child terms with annotated genes: Takotsubo Cardiomyopathy (1)
